Organism: Homo sapiens
Source: miEAA, NPInter mature

microRNAs (232):
hsa-miR-1-3p, hsa-miR-101-3p, hsa-miR-103a-2-5p, hsa-miR-105-3p, hsa-miR-106a-3p, hsa-miR-106b-3p, hsa-miR-107, hsa-miR-10a-3p, hsa-miR-10b-3p, hsa-miR-1179, hsa-miR-1197, hsa-miR-1206, hsa-miR-124-3p, hsa-miR-1243, hsa-miR-1252-5p, hsa-miR-125b-2-3p, hsa-miR-126-3p, hsa-miR-1264, hsa-miR-128-3p, hsa-miR-1283, hsa-miR-1284, hsa-miR-1285-3p, hsa-miR-129-1-3p, hsa-miR-129-2-3p, hsa-miR-1297,
hsa-miR-1298-5p, hsa-miR-1301-3p, hsa-miR-1304-5p, hsa-miR-1305, hsa-miR-130a-3p, hsa-miR-130b-3p, hsa-miR-1321, hsa-miR-1323, hsa-miR-136-3p, hsa-miR-138-1-3p, hsa-miR-138-2-3p, hsa-miR-139-3p, hsa-miR-140-3p, hsa-miR-141-3p, hsa-miR-144-3p, hsa-miR-148a-3p, hsa-miR-149-3p, hsa-miR-153-3p, hsa-miR-155-3p, hsa-miR-15a-3p, hsa-miR-15b-3p, hsa-miR-15b-5p, hsa-miR-16-1-3p, hsa-miR-17-3p, hsa-miR-185-3p,
hsa-miR-186-3p, hsa-miR-187-3p, hsa-miR-190a-5p, hsa-miR-190b-5p, hsa-miR-192-3p, hsa-miR-194-3p, hsa-miR-194-5p, hsa-miR-195-3p, hsa-miR-196b-3p, hsa-miR-19a-3p, hsa-miR-204-5p, hsa-miR-205-3p, hsa-miR-2054, hsa-miR-206, hsa-miR-20a-3p, hsa-miR-20b-3p, hsa-miR-211-5p, hsa-miR-2113, hsa-miR-215-5p, hsa-miR-216a-3p, hsa-miR-218-2-3p, hsa-miR-219a-1-3p, hsa-miR-22-3p, hsa-miR-221-3p, hsa-miR-222-3p,
hsa-miR-23a-3p, hsa-miR-23b-3p, hsa-miR-23c, hsa-miR-24-1-5p, hsa-miR-24-2-5p, hsa-miR-26a-2-3p, hsa-miR-26b-3p, hsa-miR-27a-3p, hsa-miR-27b-3p, hsa-miR-29a-5p, hsa-miR-29b-2-5p, hsa-miR-300, hsa-miR-301a-3p, hsa-miR-301b-3p, hsa-miR-302a-3p, hsa-miR-302b-3p, hsa-miR-302c-3p, hsa-miR-302d-3p, hsa-miR-302e, hsa-miR-3065-3p, hsa-miR-30c-1-3p, hsa-miR-30c-2-3p, hsa-miR-3120-3p, hsa-miR-3121-3p, hsa-miR-3128,
hsa-miR-3133, hsa-miR-3134, hsa-miR-3145-3p, hsa-miR-3146, hsa-miR-3148, hsa-miR-3150a-3p, hsa-miR-3153, hsa-miR-3156-5p, hsa-miR-3163, hsa-miR-3166, hsa-miR-3173-3p, hsa-miR-3175, hsa-miR-3185, hsa-miR-323a-3p, hsa-miR-323b-3p, hsa-miR-335-3p, hsa-miR-338-3p, hsa-miR-339-5p, hsa-miR-34b-3p, hsa-miR-3529-5p, hsa-miR-362-3p, hsa-miR-3666, hsa-miR-3681-3p, hsa-miR-369-3p, hsa-miR-370-3p,
hsa-miR-372-3p, hsa-miR-373-3p, hsa-miR-374a-3p, hsa-miR-374b-3p, hsa-miR-374c-5p, hsa-miR-377-3p, hsa-miR-379-3p, hsa-miR-381-3p, hsa-miR-409-3p, hsa-miR-410-3p, hsa-miR-424-3p, hsa-miR-424-5p, hsa-miR-4255, hsa-miR-4268, hsa-miR-4275, hsa-miR-4276, hsa-miR-4278, hsa-miR-4293, hsa-miR-4306, hsa-miR-4308, hsa-miR-4310, hsa-miR-4311, hsa-miR-432-3p, hsa-miR-4320, hsa-miR-4458,
hsa-miR-4465, hsa-miR-4500, hsa-miR-454-3p, hsa-miR-466, hsa-miR-4782-3p, hsa-miR-488-3p, hsa-miR-497-3p, hsa-miR-503-3p, hsa-miR-503-5p, hsa-miR-506-3p, hsa-miR-508-3p, hsa-miR-513a-3p, hsa-miR-513b-5p, hsa-miR-516a-3p, hsa-miR-516b-3p, hsa-miR-518a-3p, hsa-miR-5195-3p, hsa-miR-519d-3p, hsa-miR-520a-3p, hsa-miR-520b-3p, hsa-miR-520c-3p, hsa-miR-520d-3p, hsa-miR-520e-3p, hsa-miR-520g-3p, hsa-miR-520h,
hsa-miR-522-3p, hsa-miR-524-3p, hsa-miR-526b-3p, hsa-miR-527, hsa-miR-539-5p, hsa-miR-544a, hsa-miR-545-3p, hsa-miR-548a-3p, hsa-miR-548a-5p, hsa-miR-548b-3p, hsa-miR-548c-3p, hsa-miR-548d-3p, hsa-miR-548e-3p, hsa-miR-548f-3p, hsa-miR-548h-5p, hsa-miR-548i, hsa-miR-548j-5p, hsa-miR-548l, hsa-miR-548o-3p, hsa-miR-548p, hsa-miR-548u, hsa-miR-548v, hsa-miR-548w, hsa-miR-548x-3p, hsa-miR-551b-3p,
hsa-miR-552-3p, hsa-miR-559, hsa-miR-561-3p, hsa-miR-569, hsa-miR-570-3p, hsa-miR-577, hsa-miR-579-3p, hsa-miR-589-3p, hsa-miR-606, hsa-miR-607, hsa-miR-612, hsa-miR-613, hsa-miR-616-3p, hsa-miR-625-3p, hsa-miR-630, hsa-miR-641, hsa-miR-646, hsa-miR-654-3p, hsa-miR-655-3p, hsa-miR-656-3p, hsa-miR-6766-3p, hsa-miR-6838-5p, hsa-miR-7-2-3p, hsa-miR-758-3p, hsa-miR-769-3p,
hsa-miR-770-5p, hsa-miR-875-3p, hsa-miR-888-3p, hsa-miR-890, hsa-miR-93-3p, hsa-miR-939-5p, hsa-miR-944

microRNA set: WEE1
